generalized severe epidermolysis bullosa simplex 1A
Caenorhabditis elegans, Alliance of Genome Resources disease annotations

An epidermolysis bullosa simplex characterized by generalized non-scarring skin blistering that often occurs in clusters, progressive hyperkeratosis of the palms and soles, clumping of keratin filaments in basal epidermal cells and that has material basis in mutation in the Keratin 14 (KRT14) gene on chromosome 17q21 either the KRT5 or KRT14 genes. This is the most severe of the epidermolysis bullosa simplex types and may result in neonatal or infant lethality in some cases.

Identifier: DOID:0060735
Synonyms: EBS1A; EBS-DM; EBSDM; EBS-gen sev; epidermolysis bullosa herpetiformis Dowling-Meara; epidermolysis bullosa herpetiformis Dowling-Meara type
Parent terms: is a autosomal dominant disease; is a epidermolysis bullosa simplex
Evidence codes: IEA electronic annotation

Associated genes (2):
- ifc-1 (Intermediate filament protein ifc-1): implicated via orthology, IEA based on KRT5 (Hsa)
- ifc-2 (IF rod domain-containing protein;Intermediate Filament, C;Intermediate filament protein ifc-2): implicated via orthology, IEA based on KRT5 (Hsa), Krt5 (Mmu)
